# cellular response to UV

Organism: Rattus norvegicus
Source: Gene Ontology annotations
Aspect: biological process
Evidence codes: IEA electronic annotation; IEP expression pattern; IMP mutant phenotype; ISO sequence orthology; ISS sequence or structural similarity

Any process that results in a change in state or activity of a cell (in terms of movement, secretion, enzyme production, gene expression, etc.) as a result of an ultraviolet radiation (UV light) stimulus. Ultraviolet radiation is electromagnetic radiation with a wavelength in the range of 10 to 380 nanometers.

Genes annotated directly (12):
- Pcna (proliferating cell nuclear antigen): involved in, IEP PMID:8905661
- Aurkb (aurora kinase B): involved in, ISS; IEA; ISO
- Aqp1 (aquaporin 1): involved in, ISS; ISO
- Ptn (pleiotrophin): involved in, IEP PMID:17925408
- Tp53 (tumor protein p53): acts upstream of or within, ISO | involved in, ISO
- Mapk9 (mitogen-activated protein kinase 9): involved in, IMP PMID:8875991
- Rhbdd1 (rhomboid domain containing 1): involved in, ISS; ISO
- Eif2s1 (eukaryotic translation initiation factor 2 subunit alpha): involved in, ISS; IEA; ISO
- Dhx36 (DEAH-box helicase 36): involved in, ISS; IEA; ISO
- Prkcd (protein kinase C, delta): involved in, ISS; ISO
- Atf4 (activating transcription factor 4): involved in, ISS
- Ppp1r15a (protein phosphatase 1, regulatory subunit 15A): involved in, IEP PMID:9811446

Genes annotated directly: involved in, IEA; ISO (16):
- Atr (ATR checkpoint kinase)
- Bak1 (BCL2-antagonist/killer 1)
- Casp9 (caspase 9)
- Cul4a (cullin 4A)
- Ddb2 (damage specific DNA binding protein 2)
- Ino80 (INO80 complex ATPase subunit)
- Mettl3 (methyltransferase 3, N6-adenosine-methyltransferase complex catalytic subunit)
- N4bp1 (Nedd4 binding protein 1)
- Noc2l (NOC2-like nucleolar associated transcriptional repressor)
- Parp1 (poly (ADP-ribose) polymerase 1)
- Polk (DNA polymerase kappa)
- Rbx1 (ring-box 1)
- Ruvbl2 (RuvB-like AAA ATPase 2)
- Smpd1 (sphingomyelin phosphodiesterase 1)
- Triap1 (TP53 regulated inhibitor of apoptosis 1)
- Zbtb1 (zinc finger and BTB domain containing 1)

Genes annotated directly: involved in, ISO (17):
Cops9, Ddb1, Eif2ak4, Ercc4, Fbxw7, Mapk13, Myc, Nedd4, Npm1, Nsmce3, Ptprk, Rpl26, Sde2, Taf1, Tmem161a, Usp28, Yy1

Genes annotated directly: acts upstream of or within, ISO (9):
Bax, Ddias, Kdm1a, Nfatc4, Pbk, Pik3r1, Rnf168, Tp53inp1, Trex1

Further genes annotated to more specific terms (57):
Cers1, Pierce1, Stk11, Poli, H2ac10, Nlrp1a, Cul4b, Ppid, Mapk11, H2aj, Mmp3, H2ac20, Mmp9, H2ac23, Hist1h2ai, Rpl35, hist1h2ail2, Dsg1, H2ac1, Polh, Hyal3, Mme, Gdf1, Ei24, Timp1,
Mdm2, Mc1r, Mmp2, Hist2h2aa2, Actr5, Hist1h2af, Mmp1, Hist1h2ac, H2ax, H2ac4, Map3k20, H2ac18, Sirt1, H2ac25, LOC100910554, H2ac12, Hist1h2ah, Opn1sw, Hyal1, Rpl13a, Mapk14, Pold3, Mfap4, Hist1h2an, Hist1h2al1,
Hyal2, Opn3, Crip1, H2ac21, Cdkn1a, Opn5, Xpc

Identifier: GO:0034644
Synonyms: cellular response to ultraviolet light stimulus; cellular response to ultraviolet radiation stimulus; cellular response to UV light stimulus; cellular response to UV radiation stimulus
Parent terms: is a response to UV; is a cellular response to light stimulus
Child terms with annotated genes: phototransduction, UV (1); UV-damage excision repair (30); cellular response to UV-A (12); cellular response to UV-B (15); cellular response to UV-C (6); regulation of mRNA stability involved in cellular response to UV (1); regulation of translation involved in cellular response to UV (1)
